Organism: Homo sapiens
Source: DisGeNET, all sources
Class: Finding

Score 0.1 to 0.3 (31):
ACTA1, COL6A1, COL6A2, COL6A3, DNA2, TYMP, FBN2, GRIA3, NEB, NONO, PEX6, POLG, PRKACA, PRKAR1A, SARS1, TGFB1, TPM2, TPM3, WRN, PDE8B, MED12, FARSB, KLHL41, TUBB4A, POLR3A,
NSDHL, PDE11A, MYPN, STRADA, TIMM50, KBTBD13

Disease: Slender build
UMLS: C1850573
